Organism: Homo sapiens
Source: miEAA, NPInter mature

microRNAs (177):
hsa-miR-409-3p hsa-miR-520c-3p hsa-miR-1206 hsa-miR-1-3p hsa-miR-372-3p hsa-miR-29a-3p hsa-miR-23a-3p hsa-miR-649 hsa-miR-4735-3p hsa-miR-135b-3p hsa-miR-144-3p hsa-miR-601 hsa-miR-342-3p hsa-miR-224-3p hsa-miR-4262 hsa-miR-520b-3p hsa-miR-223-3p hsa-miR-522-3p hsa-miR-767-3p hsa-miR-4307 hsa-miR-1267 hsa-miR-147a hsa-miR-759 hsa-miR-519d-3p hsa-miR-587
hsa-miR-526b-3p hsa-miR-10a-3p hsa-miR-514a-3p hsa-miR-1179 hsa-miR-520a-3p hsa-miR-218-2-3p hsa-miR-520g-3p hsa-miR-18b-3p hsa-miR-556-3p hsa-miR-30b-3p hsa-miR-30c-1-3p hsa-miR-200c-3p hsa-miR-20a-3p hsa-miR-335-3p hsa-miR-513c-5p hsa-miR-3132 hsa-miR-216a-3p hsa-miR-887-3p hsa-miR-548c-3p hsa-miR-297 hsa-miR-4318 hsa-miR-629-3p hsa-miR-4260 hsa-miR-504-5p hsa-miR-181b-5p
hsa-miR-1197 hsa-miR-1208 hsa-miR-196a-3p hsa-miR-3121-3p hsa-miR-1256 hsa-miR-517b-3p hsa-miR-203a-3p hsa-miR-3115 hsa-miR-200a-3p hsa-miR-889-3p hsa-miR-619-3p hsa-miR-494-3p hsa-miR-4289 hsa-miR-193b-3p hsa-miR-654-3p hsa-miR-345-5p hsa-miR-630 hsa-miR-301b-3p hsa-miR-195-3p hsa-miR-301a-3p hsa-miR-302f hsa-miR-373-3p hsa-miR-302a-3p hsa-miR-33b-3p hsa-miR-520e-3p
hsa-miR-581 hsa-miR-181d-5p hsa-miR-602 hsa-miR-3161 hsa-miR-196b-3p hsa-miR-302d-3p hsa-miR-302e hsa-miR-124-3p hsa-miR-383-5p hsa-miR-1324 hsa-miR-26a-1-3p hsa-miR-329-3p hsa-miR-520h hsa-miR-603 hsa-miR-541-3p hsa-miR-425-3p hsa-miR-17-3p hsa-miR-4330 hsa-miR-106b-3p hsa-miR-206 hsa-miR-577 hsa-miR-586 hsa-miR-23b-3p hsa-miR-33a-3p hsa-miR-3074-3p
hsa-miR-323a-3p hsa-miR-27b-3p hsa-miR-2909 hsa-miR-622 hsa-miR-302c-3p hsa-miR-374a-3p hsa-miR-26b-3p hsa-miR-519e-3p hsa-miR-567 hsa-miR-548v hsa-miR-520d-3p hsa-miR-2115-3p hsa-miR-550a-3p hsa-miR-3143 hsa-miR-298 hsa-miR-377-3p hsa-miR-548x-3p hsa-miR-449c-3p hsa-miR-548d-3p hsa-miR-499a-3p hsa-miR-146a-3p hsa-miR-621 hsa-miR-542-3p hsa-miR-299-3p hsa-miR-3137
hsa-miR-30a-3p hsa-miR-10b-3p hsa-miR-20b-3p hsa-miR-127-3p hsa-miR-935 hsa-miR-508-3p hsa-miR-636 hsa-miR-26a-2-3p hsa-miR-885-3p hsa-miR-4252 hsa-miR-944 hsa-miR-515-3p hsa-miR-16-2-3p hsa-miR-374b-3p hsa-miR-126-3p hsa-miR-624-3p hsa-miR-511-5p hsa-miR-30d-3p hsa-miR-3182 hsa-miR-18a-3p hsa-miR-545-3p hsa-miR-302b-3p hsa-miR-548g-3p hsa-miR-3171 hsa-miR-613
hsa-miR-106a-3p hsa-miR-764 hsa-miR-589-3p hsa-miR-514b-3p hsa-miR-570-3p hsa-miR-454-3p hsa-miR-181c-3p hsa-miR-543 hsa-miR-27a-3p hsa-miR-1244 hsa-miR-29b-2-5p hsa-miR-331-3p hsa-miR-141-3p hsa-miR-626 hsa-miR-93-3p hsa-miR-568 hsa-miR-361-3p hsa-miR-429 hsa-miR-362-3p hsa-miR-561-3p hsa-miR-30e-3p hsa-miR-181a-3p hsa-miR-591 hsa-miR-219a-2-3p hsa-miR-4328
hsa-miR-96-3p hsa-miR-802

microRNA set: ALCAM
